Relations of Homo sapiens LY6G5B in curated interaction databases, through Pathway Commons

LY6G5B interacts with ACTA2 (BioGRID) [PMID 33961781]; BORA (BioGRID) [PMID 33961781]; CDC14B (BioGRID) [PMID 27432908]; CEP57 (BioGRID) [PMID 23443559]; DCP2 (BioGRID) [PMID 33961781]; FN1 (BioGRID) [PMID 19738201]; HELZ (BioGRID) [PMID 33961781]; HOXD13 (BioGRID) [PMID 33961781]; MPZL1 (BioGRID) [PMID 33961781]; MTNAP1 (BioGRID) [PMID 33961781]; MTO1 (BioGRID) [PMID 33961781]; N4BP2L2 (BioGRID) [PMID 33961781]; NEDD1 (BioGRID) [PMID 23443559]; POTEF (BioGRID) [PMID 33961781]; RBPMS (BioGRID) [PMID 33961781]; RBPMS2 (BioGRID) [PMID 33961781]; RNGTT (BioGRID) [PMID 27432908]; SENP1 (BioGRID) [PMID 33961781]; TBL1X (BioGRID) [PMID 33961781]; TEX15 (BioGRID) [PMID 33961781]; TP53 (BioGRID) [PMID 23443559]; TUBB3 (BioGRID) [PMID 33961781]; TUBB8 (BioGRID) [PMID 33961781]; TUBGCP3 (BioGRID) [PMID 23443559]; VCAM1 (BioGRID) [PMID 19738201].